Zfp384 (zinc finger protein 384)
Mus musculus, DoRothEA

Confidence scale: A (highest, curated) to E (lowest, predicted from motifs or co-expression)

Confidence C, positive mode of regulation (64):
Keap1, Meis2, Racgap1, Sox6, Ap3d1, Kdm4c, Map4k4, Ankrd11, Fdft1, Tnrc18, Taok3, Igf2bp3, Vegfa, Cdkal1, Srpk2, Ctsb, Kpna6, Phactr4, Arid1a, Herpud1, Med15, Kansl1, Ehbp1, Trappc9, Dyrk1a,
Tle2, Nde1, Zmynd8, Pank2, Usp34, Igf2r, Tbc1d14, Sorbs1, Ptk2, Cnot1, Nfat5, Samd4, Jmjd1c, Dennd5a, Prpf31, Flnb, Nfix, Phf21a, Etfbkmt, H13, Prrc2b, Usp7, Tcf4, Eif4g3, Pi4ka,
Gtf2i, Smad7, Gon4l, Crebbp, Elf1, Thrap3, Cacna1a, Tgif1, Septin9, Atxn2, Egln3, Brd4, Spen, Marf1
